# negative regulation of dopamine receptor signaling pathway

Organism: Canis lupus familiaris
Source: Gene Ontology annotations
Aspect: biological process
Evidence codes: IEA electronic annotation

Any process that stops, prevents, or reduces the frequency, rate or extent of dopamine receptor protein signaling pathway activity. A dopamine receptor signaling pathway is the series of molecular signals generated as a consequence of a dopamine receptor binding to one of its physiological ligands.

Genes annotated directly (2):
- PALM (paralemmin): involved in, IEA
- PRKCB (protein kinase C beta): involved in, IEA

Identifier: GO:0060160
Synonyms: negative regulation of dopamine receptor signalling pathway
Parent terms: is a negative regulation of G protein-coupled receptor signaling pathway; is a regulation of dopamine receptor signaling pathway
Regulates: negatively regulates G protein-coupled dopamine receptor signaling pathway
